Organism: Homo sapiens
Source: Enrichr library PFOCR Pathways 2023
Set type: genes read from a pathway figure of a published paper
Resource: https://pfocr.wikipathways.org/

Genes (11):
BAD, FGF2, FYN, ILK, INHBA, ITGA2, JUN, PARL, PGF, PTEN, VASP

Set: PMC3726361 F4
Study: PMC3726361
